# ISCHEMIC STROKE

Organism: Homo sapiens
Source: Enrichr library GWAS Catalog 2025
Set type: genes mapped to variants associated with a trait
Resource: https://www.ebi.ac.uk/gwas

Genes (31):
- CXCL8 (C-X-C motif chemokine ligand 8)
- TCF7L2 (transcription factor 7 like 2)
- ERRFI1 (ERBB receptor feedback inhibitor 1)
- NYNRIN (NYN domain and retroviral integrase containing)
- ALDH2 (aldehyde dehydrogenase 2 family member)
- CDC5L (cell division cycle 5 like)
- VPS33B (VPS33B late endosome and lysosome associated)
- FUT8 (fucosyltransferase 8)
- TMOD4 (tropomodulin 4)
- FLRT2 (fibronectin leucine rich transmembrane protein 2)
- PLCB2 (phospholipase C beta 2)
- LIPC (lipase C, hepatic type)
- CHD3 (chromodomain helicase DNA binding protein 3)
- SLC26A11 (solute carrier family 26 member 11)
- ZNF77 (zinc finger protein 77)
- PITX2 (paired like homeodomain 2)
- HDAC9 (histone deacetylase 9)
- PARK7 (Parkinsonism associated deglycase)
- SH2B3 (SH2B adaptor protein 3)
- F5 (coagulation factor V)
- AQP9 (aquaporin 9)
- ADGRL3 (adhesion G protein-coupled receptor L3)
- HPS4 (HPS4 biogenesis of lysosomal organelles complex 3 subunit 2)
- PTPRG (protein tyrosine phosphatase receptor type G)
- MARCHF1 (membrane associated ring-CH-type finger 1)
- GOSR2 (golgi SNAP receptor complex member 2)
- COL6A3 (collagen type VI alpha 3 chain)
- HABP2 (hyaluronan binding protein 2)
- ALDH1A2 (aldehyde dehydrogenase 1 family member A2)
- SPSB4 (splA/ryanodine receptor domain and SOCS box containing 4)
- AGBL1 (AGBL carboxypeptidase 1)
